# positive regulation of double-strand break repair

Organism: Rattus norvegicus
Source: Gene Ontology annotations
Aspect: biological process
Evidence codes: IBA biological aspect of ancestor; IEA electronic annotation; ISO sequence orthology; ISS sequence or structural similarity

Any process that activates or increases the frequency, rate or extent of double-strand break repair.

Genes annotated directly (5):
- Foxm1 (forkhead box M1): involved in, IBA; ISO
- Wrap53 (WD repeat containing, antisense to TP53): involved in, ISS; IEA; ISO
- Timeless (timeless circadian regulator): involved in, ISS; ISO
- Ager (advanced glycosylation end product-specific receptor): involved in, ISS; ISO
- Khdc3 (KH domain containing 3, subcortical maternal complex member): involved in, ISS; ISO

Genes annotated directly: involved in, IEA; ISO (5):
- Sirt6 (sirtuin 6)
- Slf1 (SMC5/6 complex localization factor 1)
- Slf2 (SMC5/6 complex localization factor 2)
- Spire1 (spire-type actin nucleation factor 1)
- Spire2 (spire-type actin nucleation factor 2)

Genes annotated directly: involved in, ISO (14):
Atm, Ddx11, Dyrk1a, Fmn2, Mgmt, Mre11, Nbn, Ooep, Rad50, Sirt1, Spidr, Ube2n, Ube2v2, Zcwpw1

Further genes annotated to more specific terms (56):
Shld1, Mrnip, Actb, Prkdc, Helq, Uchl3, Pnkp, Wdr48, Actr2, Ing3, Meaf6, Vps72, Ruvbl1, Hdgfl2, Fus, Parp1, Mrgbp, Was, Trrap, Epc1, Arid2, Peli1, Smchd1, Morf4l2, Shld2,
Ercc6, Ep400, Ruvbl2, Kmt5c, Actl6a, Crebbp, Skp2, Rif1, Yeats4, Rnf8, Kmt5b, Blm, Parp3, Kdm4d, Fh, Top2b, Kat5, Cyren, Setmar, Morf4l1, Epc2, Rnf126, Shld3, Mbtd1, Pias4,
Prmt1, Fancb, Dmap1, Mad2l2, Rad51ap1, Brd8

Identifier: GO:2000781
Parent terms: is a positive regulation of DNA repair; is a regulation of double-strand break repair
Regulates: positively regulates double-strand break repair
Child terms with annotated genes: positive regulation of double-strand break repair via homologous recombination (45); positive regulation of double-strand break repair via nonhomologous end joining (17)
